Transcription factor: CSRNP1 (cysteine and serine rich nuclear protein 1)
Species: Homo sapiens
Database: ChEA3 tissue library, breast
Content: genes co-expressed with the factor in samples of this tissue

Co-expressed genes (300):
EEPD1, HMBOX1, SLC8B1, RP4-635A23.4, RP11-550A9.1, GRAMD4P5, CST9LP1, AHCYP3, RP11-136I14.3, RBM22P13, UBE2Q2P16, RP11-319C21.1, RP11-32B5.5, RPL21P116, CAV2, GJA6P, RP11-810O3.2, AC110299.5, RP11-241K18.2, UBE2Q2P1, CDY1, SNRPCP1, AC092651.1, BTN3A1, IGHV1-14,
CTD-2017C7.3, REC8, TIPE1, RPL12P34, TEX11, RP11-214J9.1, GRID1, ZNF33CP, RP1-153P14.3, RP1-37E16.12, RP11-346E8.1, AC013470.6, GAPDHP75, UBQLN4P2, GDAP1L1, RP6-43L17.1, GIMD1, ZNF540, MRPL49P1, AC098828.3, RP11-256K7.1, GNL3, RP11-713H12.1, IL2RA, KRTAP24-1,
HMGB1P20, RP11-144G6.13, RP11-192M23.1, WASHC2FP, CTD-2290C23.1, CYP4F25P, AL031664.1, SHCBP1L, GABRB2, COX7A2P2, VPS28, SHISAL2B, RSU1P2, TSSK3, LINC00933, AC125232.1, OR4E1, RPL23AP19, PLEKHM3, ZKSCAN5, USP47, ZNF652P1, TFAMP2, RPL34P34, RFTN1P1,
PROX2, AC007238.1, TSACC, RPL7AP58, RP11-328C8.2, RPL21P13, TENT5C, RP11-144L1.8, AC004938.5, RP11-90O23.1, TFEB, RPS2P44, RPL3P10, PDZD9, PABPC1P5, RPL31P28, CTD-2542C24.2, EEF1B2P1, RP11-771F20.1, C1orf141, RP11-166B14.1, CYP3A43, RP11-242C24.2, RPL7AP4, RPL3P13,
SERPINE3, GAPDHP28, ICAM3, CTD-3018O17.6, ZNF649, AC006499.2, ZCCHC2, DPRXP1, RPL7AP11, AC019129.1, ZNF680P1, MRGPRX1, RP3-453I5.2, RPL3P8, DRC5, CLUHP11, FSCN1P1, ZNF273, HSP90AA2P, TWF2, RP11-696L21.2, RP11-428L21.2, RPL3P12, SEPTIN7P7, RP11-77K12.7,
UCP3, RPL9P3, RP11-475E11.2, IGLL3P, AC007679.1, RPL3P3, LYN, TNFRSF1B, NDUFAF1, TMPRSS7, PABPC1P3, IMPG2, RP11-959F10.5, TBX6, MRPS31P5, RPL7AP30, RP11-346D6.4, RP11-115L11.1, TMEM150B, RPL36AP51, KRT32, BATF, FCRL3, AC016734.2, TSC22D2,
SUMO2P20, AC002400.1, HSPD1P2, IL11RA, IDSP1, DNAJB7, CTD-2158P22.1, RPL7AP14, PLA2G7, GIMAP5, RSPO1, PABPC1P4, RORA, TLR3, SEPTIN7P6, CYTH1, PNPLA6, GLYCTK, RPL7AP71, SLFN5, RPL7AP26, FGFR1OP2P1, FAM227A, ZNF728, AMYP1,
FAM229A, CTA-215D11.4, POC1B, TSPYL2, LRRC10, HSFY1, PABPC3, ODAD4, RP11-182N22.7, TMEM220, ZNF781, KIF19, EEF1A1P13, RPS2P35, KLF2, TEFM, NDUFB4P11, RP11-16L9.1, PABPC1P2, PLK3, OR4A49P, HSP90AA4P, DSG4, RPL29P25, PABPC1P7,
ZNF678, RP1L1, INTS11, HNRNPLP2, ZFP36, PKIG, GS1-393G12.13, RP11-392P7.1, ACTR3BP2, TRIM60, GPX6, IGHVII-23-1, RPL17P33, RP11-45H22.1, GPR21, AC004129.9, RPS6P25, RPL3P6, CPO, GAPDHP32, RPL9P18, PEBP1P2, RP11-561N12.2, RP13-15M17.1, RPL9P32,
STAT5A, FBXL6, AC004158.1, RPL9P30, NR4A1, FAM193A, NLRC3, SRL, RPL9P28, RP3-347M6.1, RP11-333E13.2, WBP2NL, DUTP2, RMND5A, SMIM35, RPS2P24, PABPC1P1, PER2, GAPDHP20, SEMA4A, ZNF782, CDR2, SOCS3, GUSBP5, CCDC160,
ZDHHC11B, RAET1K, CLECL1, ZFAND2B, CH17-60O17.11, IGHVII-44-2D, KB-67B5.12, REXO1, EEF1A1P3, CTD-2213F21.1, AP000343.1, PRELID1P1, RGCC, ITPRIP, RP11-347C12.1, FOSB, CABP4, CTD-2063L20.1, RPS28P7, TFCP2, EGR1, TBCK, TNIP3, TUBB3P1, RP11-288H12.3,
GAPDHP70, TPPP, FOS, RP11-10F11.2, KCNAB2, JUN, RP11-624L12.1, ZNF17, ABHD17A, NMUR1, EGR2, RP11-229M1.2, FRMD4B, RP11-1109M24.7, DBF4B, PRMT1P1, NXNL1, WNT9B, AC073264.10, RP5-1056L3.3, EEF1B2P3, AIPL1, RP3-405J10.2, RP11-400K9.1, LMOD1
